LINC00710
Homo sapiens, Enrichr library lncHUB lncRNA Co-Expression

Set type: genes whose expression correlates most with the named gene across public RNA-seq samples
Resource: https://amp.pharm.mssm.edu/lnchub/

Genes (100):
ADAM20, AGO3, ANKAR, ANKRD36, ANKRD36B, ANKRD36C, ATM, ATRX, ATXN1, BAZ2B, BCLAF3, BLTP1, BRWD1, C11orf65, CC2D2B, CCDC7, CDR1, CFAP54, CHD2, CHD9, CPLANE1, DNAH11, ELK4, ERCC6L2, EVI5,
EXPH5, FAT4, GCNT7, GDAP2, GLIPR1L1, GPR52, GPR82, HAPSTR1, IL5, INO80D, KIAA0825, KMT2C, LPP, LRIG2, LRP2BP, MACF1, MACROD2, MAP3K2, MBD5, MON2, N4BP2L2, NFAT5, NHLRC2, NOTCH2NLA, OCLM,
OR10AD1, OR11H1, OR11H12, OR1L4, OR1L6, OR2D3, OR51B6, OR52B6, OR5P2, OR5P3, PBOV1, PHC3, PLEKHA3, POU5F2, PRSS48, PURA, RC3H1, RORA, SFT2D2, SHPRH, SLC9C1, SNX13, SPATA31G1, SPATA6L, SPDYE1,
SPDYE16, SPDYE5, SPMIP2, SYNE1, TAS2R13, TAS2R19, TAS2R3, TAS2R30, TAS2R4, TAS2R46, TAS2R50, TNRC6B, UBN2, USP45, VPS13A, VPS13B, VPS13C, WDR74, ZBTB20, ZBTB37, ZC3H6, ZDHHC21, ZNF460, ZNF483, ZNF484
